Gene set: PMC7980698-peerj-09-11067-s005.xlsx-Sheet1-Up-regulated Genes
Species: Homo sapiens
Database: Enrichr library Rummagene signatures
Study: PMC7980698
Set type: gene sets mined from supplementary tables of open-access papers
Resource: https://rummagene.com/

Labelled up (123):
- FNBP1L (formin binding protein 1 like)
- LAD1 (ladinin 1)
- RCC1 (regulator of chromosome condensation 1)
- PTBP1 (polypyrimidine tract binding protein 1)
- MASTL (microtubule associated serine/threonine kinase like)
- XPNPEP1 (X-prolyl aminopeptidase 1)
- FGD6 (FYVE, RhoGEF and PH domain containing 6)
- CASP2 (caspase 2)
- CSNK2A1 (casein kinase 2 alpha 1)
- VPS13C (vacuolar protein sorting 13 homolog C)
- EPCAM (epithelial cell adhesion molecule)
- METAP1 (methionyl aminopeptidase 1)
- SEZ6L2 (seizure related 6 homolog like 2)
- LRRC1 (leucine rich repeat containing 1)
- BROX (BRO1 domain and CAAX motif containing)
- MYO19 (myosin XIX)
- CBX3 (chromobox 3)
- LAMB3 (laminin subunit beta 3)
- FAM117B (family with sequence similarity 117 member B)
- CTNND1 (catenin delta 1)
- PDE7A (phosphodiesterase 7A)
- SDCBP2 (syndecan binding protein 2)
- LMNB1 (lamin B1)
- CSNK2A3 (casein kinase 2 alpha 3)
- TAGLN2 (transgelin 2)
- KRTCAP3 (keratinocyte associated protein 3)
- DCTN5 (dynactin subunit 5)
- SOX4 (SRY-box transcription factor 4)
- TUFT1 (tuftelin 1)
- CDS1 (CDP-diacylglycerol synthase 1)
- HMMR (hyaluronan mediated motility receptor)
- FANCD2 (FA complementation group D2)
- ILF3 (interleukin enhancer binding factor 3)
- CUX1 (cut like homeobox 1)
- CASK (calcium/calmodulin dependent serine protein kinase)
- PSEN1 (presenilin 1)
- MAD2L1 (mitotic arrest deficient 2 like 1)
- COL1A1 (collagen type I alpha 1 chain)
- CCT6A (chaperonin containing TCP1 subunit 6A)
- LCOR (ligand dependent nuclear receptor corepressor)
- FAP (fibroblast activation protein alpha)
- PLCB3 (phospholipase C beta 3)
- MCM3 (minichromosome maintenance complex component 3)
- SPDL1 (spindle apparatus coiled-coil protein 1)
- YWHAZ (tyrosine 3-monooxygenase/tryptophan 5-monooxygenase activation protein zeta)
- CAPRIN1 (cell cycle associated protein 1)
- CYB5B (cytochrome b5 type B)
- EFTUD2 (elongation factor Tu GTP binding domain containing 2)
- GAPDH (glyceraldehyde-3-phosphate dehydrogenase)
- NUP62 (nucleoporin 62)
- ALDOA (aldolase, fructose-bisphosphate A)
- PAK1 (p21 (RAC1) activated kinase 1)
- RRM2 (ribonucleotide reductase regulatory subunit M2)
- CKAP5 (cytoskeleton associated protein 5)
- LIN9 (lin-9 DREAM MuvB core complex component)
- LCMT1 (leucine carboxyl methyltransferase 1)
- DHX9 (DExH-box helicase 9)
- TMSB10 (thymosin beta 10)
- ATP1A1 (ATPase Na+/K+ transporting subunit alpha 1)
- ARMCX6 (armadillo repeat containing X-linked 6)
- E2F3 (E2F transcription factor 3)
- TPR (translocated promoter region, nuclear basket protein)
- RALGAPB (Ral GTPase activating protein non-catalytic subunit beta)
- CD151 (CD151 molecule (Raph blood group))
- SMARCA5 (SNF2 related chromatin remodeling ATPase 5)
- SUZ12 (SUZ12 polycomb repressive complex 2 subunit)
- MFSD6 (major facilitator superfamily domain containing 6)
- CSTB (cystatin B)
- ANXA2 (annexin A2)
- ADAM9 (ADAM metallopeptidase domain 9)
- ENTPD6 (ectonucleoside triphosphate diphosphohydrolase 6)
- UBE2Z (ubiquitin conjugating enzyme E2 Z)
- PPP4R1 (protein phosphatase 4 regulatory subunit 1)
- ERO1A (endoplasmic reticulum oxidoreductase 1 alpha)
- CSE1L (chromosome segregation 1 like)
- CDC20 (cell division cycle 20)
- DDR1 (discoidin domain receptor tyrosine kinase 1)
- CNOT11 (CCR4-NOT transcription complex subunit 11)
- FLVCR1 (FLVCR choline and heme transporter 1)
- MAPK1 (mitogen-activated protein kinase 1)
- SERPINB1 (serpin family B member 1)
- RIPK2 (receptor interacting serine/threonine kinase 2)
- ELF3 (E74 like ETS transcription factor 3)
- IGSF3 (immunoglobulin superfamily member 3)
- CDK7 (cyclin dependent kinase 7)
- MYO10 (myosin X)
- MCM7 (minichromosome maintenance complex component 7)
- CDKN3 (cyclin dependent kinase inhibitor 3)
- SHKBP1 (SH3KBP1 binding protein 1)
- ANXA2P2 (annexin A2 pseudogene 2)
- SS18 (SS18 subunit of BAF chromatin remodeling complex)
- SFN (stratifin)
- SPINT1 (serine peptidase inhibitor, Kunitz type 1)
- TNFRSF21 (TNF receptor superfamily member 21)
- VEZT (vezatin, adherens junctions transmembrane protein)
- LAMC2 (laminin subunit gamma 2)
- EHF (ETS homologous factor)
- EZH2 (enhancer of zeste 2 polycomb repressive complex 2 subunit)
- DDX39A (DExD-box helicase 39A)
- RRM1 (ribonucleotide reductase catalytic subunit M1)
- PKM (pyruvate kinase M1/2)
- KRT8 (keratin 8)
- ATP8B1 (ATPase phospholipid transporting 8B1)
- VASP (vasodilator stimulated phosphoprotein)
- KRT7 (keratin 7)
- FANCI (FA complementation group I)
- CCNB1 (cyclin B1)
- SPATS2 (spermatogenesis associated serine rich 2)
- MANBA (mannosidase beta)
- ATIC (5-aminoimidazole-4-carboxamide ribonucleotide formyltransferase/IMP cyclohydrolase)
- UBAP2L (ubiquitin associated protein 2 like)
- ANLN (anillin, actin binding protein)
- RPL8 (ribosomal protein L8)
- KANSL1 (KAT8 regulatory NSL complex subunit 1)
- DTX2 (deltex E3 ubiquitin ligase 2)
- STK38 (serine/threonine kinase 38)
- SRC (SRC proto-oncogene, non-receptor tyrosine kinase)
- GGCT (gamma-glutamylcyclotransferase)
- NIPBL (NIPBL cohesin loading factor)
- GRB7 (growth factor receptor bound protein 7)
- STK26 (serine/threonine kinase 26)
- SPINT2 (serine peptidase inhibitor, Kunitz type 2)
- HNRNPAB (heterogeneous nuclear ribonucleoprotein A/B)
